Organism: Homo sapiens
Source: Human Phenotype Ontology gene annotations

Genes with this phenotype in their diseases (2):
- HRG (histidine rich glycoprotein): hereditary thrombophilia due to congenital histidine-rich (poly-L) glycoprotein deficiency (OMIM:613116)
- SERPINC1 (serpin family C member 1): Hereditary thrombophilia due to congenital antithrombin deficiency (ORPHA:82, frequent)

Phenotype: Recurrent thromboembolism
Repeated episodes of obstruction of blood flow due to an embolus, i.e., blood clot that has traveled from its point of origin within the blood stream.
Identifier: HP:0004831
Parent terms: is a Thromboembolism
